# Galloway-Mowat syndrome 5

Organism: Caenorhabditis elegans
Source: Alliance of Genome Resources disease annotations
Evidence codes: IEA electronic annotation

A Galloway-Mowat syndrome that has material basis in homozygous mutation in the TPRKB gene on chromosome 2p13.

Associated genes (1):
- W03F8.4 (EKC/KEOPS complex subunit TPRKB): implicated via orthology, IEA based on TPRKB (Hsa)

Identifier: DOID:0080247
Synonyms: GAMOS5; TPRKB-RELATED DISORDER
Parent terms: is a Galloway-Mowat syndrome
